Organism: Homo sapiens
Source: Harmonizome dataset CTD Gene-Chemical Interactions
Set type: chemical
Association: gene-chemical associations by manual literature curation
Measurement: association by literature curation

Genes (22):
AKT1, ATP5PD, ECHS1, EIF5A, HMOX1, HSP90B1, IL6, KRT19, LDHB, NFE2L2, NOS2, NQO1, PPP2R1A, PRDX2, PSMA1, PTGS2, RANBP1, SERPINB6, TNF, WARS1, XRCC5, YWHAB

Gene list: Triterpenes
A C30 terpene. (Chemical Entities of Biological Interest Ontology, CHEBI_35191)
Link: http://ctdbase.org/detail.go?type=chem&acc=D014315
